Disease: malignant neoplasm of breast stage I
Species: Homo sapiens
Database: DisGeNET, all sources
UMLS: C2216695
Class: Neoplastic Process

Score below 0.1, mostly text-mined (6):
BRCA1, ERBB2, ESR1, TERT, HPSE, MIR195
